Compound: LEVETIRACETAM
Species: Homo sapiens
Database: DGIdb

Targets (7):
- ABCB1 (ATP binding cassette subfamily B member 1): PharmGKB
- CA1 (carbonic anhydrase 1): TEND
- CACNA1B (calcium voltage-gated channel subunit alpha1 B): blocker; ChEMBL, TdgClinicalTrial
- HLA-A (major histocompatibility complex, class I, A): PharmGKB
- HTR3A (5-hydroxytryptamine receptor 3A): TTD
- SCN1A (sodium voltage-gated channel alpha subunit 1): PharmGKB
- SV2A (synaptic vesicle glycoprotein 2A): modulator; ChEMBL, TTD, TdgClinicalTrial
